Phenotype: giant oocytes
Species: Caenorhabditis elegans
Database: WormBase phenotype annotations
Description: The size of haploid female germ cells (oocytes) are significantly larger compared to control.
Identifier: WBPhenotype:0000405
Parent terms: is a oocyte morphology variant

Genes whose perturbation gives this phenotype (29):
- arf-1 (ADP-ribosylation factor 1-like 2): (RNAi) WBPaper00038381
- atp-4 (ATP synthase-coupling factor 6, mitochondrial): (RNAi) WBPaper00038381
- copd-1 (putative coatomer subunit delta): (RNAi) WBPaper00038381
- csn-2 (COP9 signalosome complex subunit 2): (RNAi) WBPaper00038381
- dhc-1 (Dynein heavy chain, cytoplasmic): (RNAi) WBPaper00038381
- efr-3 (Protein EFR3 homolog): (RNAi) WBPaper00038381
- exos-9 (Exosome complex component RRP45): (RNAi) WBPaper00038381
- hda-1 (Histone deacetylase 1): (allele) WB:WBVar00144307
- hrpr-1 (RRM domain-containing protein): (RNAi) WBPaper00038381
- ipgm-1 (2,3-bisphosphoglycerate-independent phosphoglycerate mutase): (RNAi) WBPaper00038381
- let-767 (Very-long-chain 3-oxooacyl-coA reductase let-767): (RNAi) WBPaper00038381
- lpd-7 (Pescadillo homolog): (RNAi) WBPaper00038381
- mpk-1 (Mitogen-activated protein kinase mpk-1): (RNAi) WBPaper00031318
- noca-1 (Non-centrosomal microtubule array protein 1): (RNAi) WBPaper00038381
- osgn-1 (FAD/NAD(P)-binding domain-containing protein;Oxidative stress induced growth inhibitor homolog osgn-1;Pyr_redox_2 domain-containing protein): (RNAi) WBPaper00038381
- pbs-5 (Proteasome subunit pbs-5): (RNAi) WBPaper00038381
- rnr-1 (Ribonucleoside-diphosphate reductase large subunit): (RNAi) WBPaper00038381
- rnr-2 (Ribonucleoside-diphosphate reductase small chain): (RNAi) WBPaper00038381
- rpl-14 (Large ribosomal subunit protein eL14): (RNAi) WBPaper00038381
- rpl-23 (Large ribosomal subunit protein uL14): (RNAi) WBPaper00038381
- rpn-1 (26S proteasome non-ATPase regulatory subunit 2): (RNAi) WBPaper00038381
- rpn-2 (26S proteasome non-ATPase regulatory subunit 1): (RNAi) WBPaper00038381
- rpn-3 (26S proteasome non-ATPase regulatory subunit 3): (RNAi) WBPaper00038381
- rrsr-1 (Ribosome biogenesis regulatory protein homolog): (RNAi) WBPaper00038381
- T05H4.11 (DUF4706 domain-containing protein): (RNAi) WBPaper00038381
- tba-1 (Tubulin alpha chain): (RNAi) WBPaper00038381
- tbg-1 (Tubulin gamma chain): (RNAi) WBPaper00038381
- unc-45 (UNC-45/Cro1/She4 central domain-containing protein): (RNAi) WBPaper00038381
- vha-12 (V-type proton ATPase subunit B 1): (RNAi) WBPaper00038381
